DAZ3 (Homo sapiens): relations recorded in curated interaction databases

DAZ3 interacts with A2M (IntAct) [PMID 32814053]; CFTR (IntAct) [PMID 35156780]; DNM2 (IntAct) [PMID 32814053]; GDAP1 (IntAct) [PMID 32814053]; PUM2 (HPRD) [PMID 12511597]; SMN1 (IntAct) [PMID 32814053]; SMN2 (IntAct) [PMID 32814053]; TOR1A (IntAct) [PMID 32814053].